Phenotype: abnormal food preference
Species: Mus musculus
Database: Mouse Genome Informatics, Mammalian Phenotype annotations of single-gene genotypes
Description: the desire to eat more or less food than average, or to eat unusual foods
Identifier: MP:0001432
Parent terms: is a abnormal eating behavior
Child terms with annotated genes: sweet preference (3); low sweet preference (4)

Genes whose perturbation gives this phenotype (12):
- Acads (acyl-Coenzyme A dehydrogenase, short chain): Acads<del-J>/Acads<del-J> PMID:14592933
- Bcat2 (branched chain aminotransferase 2, mitochondrial): Bcat2<tm1.2Clyn>/Bcat2<tm1.2Clyn> PMID:17767905
- Cd36 (CD36 molecule): Cd36<tm1Mfe>/Cd36<tm1Mfe> PMID:16276419
- Csk (c-src tyrosine kinase): Csk<tm1Sor>/Csk<+> PMID:22348736
- Eif2ak4 (eukaryotic translation initiation factor 2 alpha kinase 4): Eif2ak4<tm1.2Dron>/Eif2ak4<tm1.2Dron> PMID:16054071
- Fezf2 (Fez family zinc finger 2): Fezf2<tm1Hibi>/Fezf2<tm1Hibi> PMID:15188439
- Hdac4 (histone deacetylase 4): Hdac4<em1Hcu>/Hdac4<+> PMID:27884425
- Oxt (oxytocin): Oxt<tm1Wsy>/Oxt<tm1Wsy> PMID:11573985
- Per1 (period circadian clock 1): Per1<tm1Brd>/Per1<tm1Brd> PMID:18367514
- Per2 (period circadian clock 2): Per2<tm1Brd>/Per2<tm1Brd> PMID:18367514
- Prlhr (prolactin releasing hormone receptor): Prlhr<tm1Askr>/Prlhr<tm1Askr> PMID:14742914
- Rxfp4 (relaxin family peptide receptor 4): Rxfp4<tm1Sora>/Rxfp4<tm1Sora> PMID:25028498

Further genes annotated to more specific terms (7):
Itpr3, Atp2b1, Disc1, Slc6a1, Unc79, Gpr83, Sis
